Organism: Rattus norvegicus
Source: miEAA, miRBase Seed family mature

microRNAs (1):
rno-miR-505-3p

microRNA set: UCAACAC
